Gene set: Decreased Blood Urea Nitrogen Level MP:0005566
Species: Mus musculus
Database: Enrichr library MGI Mammalian Phenotype Level 4 2024
Set type: genes associated with a phenotype
Resource: http://www.informatics.jax.org/

Genes (81):
Dyrk1b Rev3l Ehmt1 Camsap3 C1qa Man2a1 Sik3 Il2ra Tbr1 Slc14a2 Nmur1 Dnase1 Gpc4 Abcg2 Cd44 Cnbp Smad3 Ubr1 Aif1 Fam117b Vsig8 Usp21 Gnb2 Pfkfb2 Mep1b
Rcn1 Casc3 Deup1 Dnase1l2 Cyp7a1 Scaper Bdkrb2 Slc6a20b Micos13 Sirpa Tardbp Cops7a Bag3 Wdr83 Nol9 Apbb1ip Pde1a Liat1 Enc1 Gstcd Pbx3 Evc2 Dgkh Syk Pla2g7
Stk32c Dmp1 Cyp4b1 Mib2 Neil2 Tnxb Fam110b Grhl3 Kif1b Rsad1 Cenpo Il1r1 Kcnd3 Bhmt Rab36 Rapgef3 Mtor Adss2 Cyba Acss2 Ywhab Cldn4 Ppp6c Psat1 Ddr2
Pip4k2c Hipk4 Tmem72 Cxcr3 Fbxo10 Col1a2
